# succinate-semialdehyde dehydrogenase [NAD(P)+] activity

Organism: Sus scrofa
Source: Gene Ontology annotations
Aspect: molecular function
Evidence codes: IEA electronic annotation

Catalysis of the reaction: succinate semialdehyde + NAD(P)+ + H2O = succinate + NAD(P)H + H+.

Genes annotated directly (1):
- ALDH5A1 (aldehyde dehydrogenase 5 family member A1): enables, IEA

Further genes annotated to more specific terms (1):
ALDH2

Identifier: GO:0009013
Parent terms: is a oxidoreductase activity, acting on the aldehyde or oxo group of donors, NAD or NADP as acceptor
Child terms with annotated genes: succinate-semialdehyde dehydrogenase (NAD+) activity (2)
